Organism: Homo sapiens
Source: Human Phenotype Ontology gene annotations

Genes with this phenotype in their diseases (8):
- ABCD4 (ATP binding cassette subfamily D member 4): methylmalonic acidemia with homocystinuria, type cblJ (OMIM:614857, occasional)
- LMBRD1 (LMBR1 domain containing 1): methylmalonic aciduria and homocystinuria type cblF (OMIM:277380); Methylmalonic acidemia with homocystinuria type cblF (ORPHA:79284, very frequent)
- MMACHC (metabolism of cobalamin associated C): methylmalonic aciduria and homocystinuria type cblC (OMIM:277400)
- MMADHC (metabolism of cobalamin associated D): methylmalonic aciduria and homocystinuria type cblD (OMIM:277410)
- MTHFD1 (methylenetetrahydrofolate dehydrogenase, cyclohydrolase and formyltetrahydrofolate synthetase 1): combined immunodeficiency and megaloblastic anemia with or without hyperhomocysteinemia (OMIM:617780)
- MTR (5-methyltetrahydrofolate-homocysteine methyltransferase): methylcobalamin deficiency type cblG (OMIM:250940)
- MTRR (5-methyltetrahydrofolate-homocysteine methyltransferase reductase): methylcobalamin deficiency type cblE (OMIM:236270)
- PRDX1 (peroxiredoxin 1): methylmalonic aciduria and homocystinuria type cblC (OMIM:277400)

Phenotype: Decreased circulating methylcobalamin concentration
The concentration of methylcobalamin in the blood circulation is below the lower limit of normal. Methylcobalamin is a form of vitamin B12.
Identifier: HP:0003223
Synonyms: Decreased methylcobalamin; Methylcobalamin deficiency
Parent terms: is a Decreased circulating adenosylcobalamin concentration
